Bosutinib
Homo sapiens, Harmonizome dataset LINCS KinomeScan Kinase Inhibitor Targets

Set type: small molecule
Association: kinase-small molecule associations by percent inhibition of kinase by small molecule
Measurement: chemical bioactivity

Genes (45):
- MAP4K5 (mitogen-activated protein kinase kinase kinase kinase 5)
- WEE2 (WEE2 oocyte meiosis inhibiting kinase)
- MAP4K4 (mitogen-activated protein kinase kinase kinase kinase 4)
- GAK (cyclin G associated kinase)
- LCK (LCK proto-oncogene, Src family tyrosine kinase)
- STK35 (serine/threonine kinase 35)
- NEK2 (NIMA related kinase 2)
- EGFR (epidermal growth factor receptor)
- CAMK1D (calcium/calmodulin dependent protein kinase ID)
- CSNK1E (casein kinase 1 epsilon)
- SLK (STE20 like kinase)
- ERBB3 (erb-b2 receptor tyrosine kinase 3)
- DMPK (DM1 protein kinase)
- SRC (SRC proto-oncogene, non-receptor tyrosine kinase)
- ERBB4 (erb-b2 receptor tyrosine kinase 4)
- ABL2 (ABL proto-oncogene 2, non-receptor tyrosine kinase)
- MAP3K3 (mitogen-activated protein kinase kinase kinase 3)
- EPHA8 (EPH receptor A8)
- TNIK (TRAF2 and NCK interacting kinase)
- CSNK1D (casein kinase 1 delta)
- STK26 (serine/threonine kinase 26)
- BMP2K (BMP2 inducible kinase)
- CSF1R (colony stimulating factor 1 receptor)
- MINK1 (misshapen like kinase 1)
- PIP4K2B (phosphatidylinositol-5-phosphate 4-kinase type 2 beta)
- SYK (spleen associated tyrosine kinase)
- BMPR2 (bone morphogenetic protein receptor type 2)
- MAP3K4 (mitogen-activated protein kinase kinase kinase 4)
- AAK1 (AP2 associated kinase 1)
- RIOK3 (RIO kinase 3)
- WEE1 (WEE1 G2 checkpoint kinase)
- BLK (BLK proto-oncogene, Src family tyrosine kinase)
- SRPK3 (SRSF protein kinase 3)
- BTK (Bruton tyrosine kinase)
- STK24 (serine/threonine kinase 24)
- PAK1 (p21 (RAC1) activated kinase 1)
- RIOK1 (RIO kinase 1)
- MAP3K11 (mitogen-activated protein kinase kinase kinase 11)
- FES (FES proto-oncogene, tyrosine kinase)
- STK3 (serine/threonine kinase 3)
- CSK (C-terminal Src kinase)
- SIK2 (salt inducible kinase 2)
- CIT (citron rho-interacting serine/threonine kinase)
- MYLK2 (myosin light chain kinase 2)
- GRK4 (G protein-coupled receptor kinase 4)
